Organism: Homo sapiens
Source: DSigDB
Evidence: approved drug, PubChem bioassay activity

Targets (4):
- PTGS2 (prostaglandin-endoperoxide synthase 2): IC50 0.561 uM; IC50 2.0 uM
- PTGS1 (prostaglandin-endoperoxide synthase 1): IC50 2.649 uM; IC50 10.3 uM
- NFE2L2 (NFE2 like bZIP transcription factor 2): Potency 10.3225 uM; Ratio Potency (uM) 57.535 uM
- ABCB1 (ATP binding cassette subfamily B member 1)

Compound: etodolac
